Organism: Homo sapiens
Source: miEAA, GO Annotations indirect mature

microRNAs (1):
- hsa-miR-335-5p

microRNA set: mononuclear cell proliferation (GO:0032943)
